Organism: Drosophila melanogaster
Source: Gene Ontology annotations
Aspect: biological process
Evidence codes: IGI genetic interaction; IMP mutant phenotype

Genes annotated directly (2):
- Alms1a (Alstrom syndrome 1a): involved in, IGI with SAK PMID:32965218
- Gorab (Golgin, RAB6 interacting): involved in, IMP PMID:29892014; IMP PMID:33704067

GO term: positive regulation of centriole replication
Any process that activates or increases the frequency, rate or extent of centriole replication.
Identifier: GO:0046601
Synonyms: up regulation of centriole replication; up-regulation of centriole replication; upregulation of centriole replication
Parent terms: is a regulation of centriole replication; is a positive regulation of cytoskeleton organization; is a positive regulation of cell cycle process; is a positive regulation of organelle assembly
Regulates: positively regulates centriole replication
